Set: mESC H3K27me3 17603471
Species: Mus musculus
Database: Enrichr library ESCAPE
Study: PMID:17603471
Set type: gene sets from embryonic stem cell studies: binding targets, perturbation responses, interactions and screen hits
Resource: http://www.maayanlab.net/ESCAPE/

Genes (2753):
Tnfrsf1b, Eepd1, Bmp1, Tmem44, Insm1, Slit1, Unc93b1, Ntm, Irx5, Hoxc4, Ephb1, Foxl1, Fbp1, Pcdhac2, Vim, Cap2, Phldb1, Wnt2b, Frem2, Areg, Pde4dip, Zfp697, Plppr4, Caly, Kif1a,
Rnf220, Asic1, Nab2, Kdr, Casr, Dscaml1, Syn2, B4galnt2, Rgma, Pde1c, Nexn, Nsun7, Amigo2, Nhlrc1, Aldh1a3, Rtn4r, Parva, Itga7, Ptgdr, Sirpa, Nxph3, Plk2, Diras2, Cd83, Kcnn3,
Irx6, Rnf130, Klhl14, Bmp2, Sctr, Prdm14, Plaat5, Nkd2, Lingo4, Prkag3, Sowahd, Ghsr, Dgat2, Tnip2, Cxcl5, Cited1, Asphd2, Nlgn1, Nsg1, Nkx2-1, Tshz2, Rbp3, Nkapl, Tgfb1, Adamtsl5,
Krt4, Acot12, Kcnh5, P4ha3, Pitx3, Trim15, Prss12, Cped1, Pax6, Adrb3, Fam110c, Sh2d3c, Snai2, Ctif, Grin1, Fam217b, Fgf10, Ccdc142, Col4a4, Lrrn2, Gpsm1, Gria2, Cux1, Apba2, Tnfsf11,
Ankrd53, Epha3, Flt1, Sall3, Jam3, AI593442, Cgas, Gpr12, Efna3, Slc25a48, Tmem108, Rab20, Lyn, Atp1b2, Lamp5, Apln, Ptpre, Dlx3, Lgi3, Kcns3, Kcnh6, Epor, Abcb9, Pard6g, Slc44a5,
Man1c1, Mctp1, Ccdc106, Slc46a2, Foxo3, Lypd1, Tspan11, Gprc5b, Tmem130, Lgi2, Lrrn1, Hoxa3, Hmga2, Cdh6, Barhl2, Kcnj5, Prrx1, Cdk5r2, Piwil2, Fgf15, Slc22a23, Rab38, Syt2, Gcgr, Prph,
Nfil3, Wdr86, Pdgfra, Lta, Gramd1b, Barx2, Btbd17, Foxe1, Fzd4, Osm, Vipr2, Metrnl, Rapgef4, Ust, Mgll, Pcdhga9, Shisa2, Pcdhb21, Rasef, Steap3, Dmrtc2, Osbpl6, Abhd3, Grik4, 1700003F12Rik,
Slitrk5, Mfsd2a, Chrna5, Esam, Gpr157, Oxt, Slc12a2, Prkg2, Pcdhb19, Ier5, Map6d1, Drd5, Ccdc85a, Nrros, Shcbp1l, Chl1, Kiss1r, H2ac1, Kremen2, Rims4, Xkr4, Kcnv1, Ltbr, Acer2, Gsdme,
Tbc1d4, Rspo3, Cckbr, Elfn1, Fut7, Hoxc8, Gal3st4, Adora2a, P2rx2, Slc30a2, Disp3, Ddah1, Pdlim2, Lhx8, Ovol1, Ikzf1, Sarm1, Tmod2, Gbx1, Jun, Tmem25, Slc13a5, Adss1, Fgf12, Cpne2,
Nkain3, Edn1, Magee1, Kcne5, Gm5089, Gabrq, Sel1l3, Pcdhgb1, Mdga2, Arhgdig, Edn3, Hoxb13, Lefty1, Fzd1, Cacna1b, Ephx4, Cimap1b, Plekhg4, Cyp46a1, Zfpm2, Onecut1, Fgf20, Ckb, Col26a1, Paqr6,
Dok4, Doc2a, Kcnj3, Adgrg6, Adora1, Pcdhb1, Pcdhgb4, Cachd1, Medag, Evx2, Lonrf3, Fgfr2, Xylt1, Lrfn3, Cited4, Negr1, Cdkn2a, Slc41a2, Sema3d, Ndnf, Chodl, Csmd1, Cxcr4, Ptprj, Htr1b,
Fev, Arhgef40, Tlr12, Acan, Pitx1, Prr16, Phox2a, Cplx3, Mal2, Col23a1, Rasgef1c, Drd2, Tcf21, Htr1f, Sp9, Plxnc1, Stxbp6, Gpr3, Unc5d, Klhl1, Lrp4, Lhx5, Col19a1, Nkx6-2, Eva1c,
Afap1, Nrg3, Pls1, Fbln7, Lhx6, Mfap3l, Slc22a4, Cadps2, Msc, Tgm2, Nicol1, BC027072, Dner, Pgap4, Vsir, Gucy2e, Npy, Catsperz, Crtac1, Ttc9b, Reln, Plxna1, Ccn3, Cldn3, Entpd2, 4831426I19RIK,
Slc25a21, Slc1a2, Myh11, Brinp3, Osmr, Calm5, Fxyd1, Or10c1, Qpct, Crabp1, Galnt6, Myo5b, Gng8, Baiap2, Galnt3, Gdf7, Alox12e, Lamc3, Gpr139, Esyt3, Nr2e1, Sdc3, Sez6l, Six5, Rftn1,
Spata2l, Tlr5, Irf8, Tmem229a, Fam163b, Bace2, Jdp2, Sfrp2, Igdcc4, Pitpnm1, Dll3, Pcdhga6, Prag1, Spmip6, Tmem158, Pcdhgb6, Creb3l1, Acot6, Lpar3, Gjb6, Tgfbr3, Hs3st6, Ltk, Pxdc1, Homer2, Cpd,
Ttc39a, She, Lrat, Gsn, Ptprs, Lgals3, Plcg2, Liat1, Rasl12, Megf11, Bahd1, Cnppd1, Slc49a3, Phf19, Htr6, Pcdh17, Alox12, Lysmd2, Pamr1, Rhbg, Pou3f4, Elovl7, Pianp, Fzd6, Slc26a4,
Zfp358, Ace, Foxo6, Cox4i2, Pkdrej, Pld5, Lims2, Rasd1, Gjd2, Tshz3, Grin2c, Mlxipl, Matk, Drd4, Isl2, Sorcs1, Cpeb2, Hsd11b2, Vsnl1, Twist1, Sema3f, Fam78a, Dkk1, Cdc42ep1, Zfp9,
Tlx3, Adra2b, Arhgef26, BC030500, Slc7a4, Shox2, AI836003, Wnt1, Tnrc18, Bcor, Hoxd4, D430041D05Rik, Popdc3, Gata3, Gp1bb, Kif21b, Hoxc10, Spon1, Rapgef3, Kcnj2, Pde11a, Fat4, Plbd1, Fam78b, Gabrd,
Ccdc177, Kndc1, Ptn, Tmem132e, Six3, Itga4, Kcnb1, Reep1, Tulp1, Ankrd34b, Rab3il1, Itga1, Rundc3b, Sox7, Cdh2, Inka2, Lancl3, Bicc1, Col5a1, Slc39a8, Zfyve28, Gabrg3, Oxsr1, Trim62, Dcdc2a,
Fxyd5, Ptgis, Ica1l, Tfap2d, Svep1, Zmynd15, Nuak2, Adamts15, Slc5a8, Notum, Ptprm, Hoxc9, Fam171b, Caskin1, Hoxb4, Gnao1, Itgb3, Elmod1, Tgfbi, Pdzd7, Adora2b, Gm266, Atoh7, Ccdc3, Grin2b,
Tmem163, Cd34, Camk2b, Gm11992, Kcnk4, Pik3r5, Batf3, Adamts20, Tmem63a, Rxrg, Crybb1, Jph4, Lypd6b, Arhgap20, Paqr5, Iqsec3, Mocos, Mos, Plcxd3, Tspan5, 6430571L13Rik, Prlr, Pax1, Fgf11, Plekhh2, Usp44,
Rxra, Tgfb3, Podn, Rnf144a, Lbh, Dach1, Cdx4, Cpne7, Rasgrf2, Nr4a2, Mab21l1, Tlx1, Hoxb2, Dok7, Adcy2, Htr2c, Adgrb1, Paqr9, Slc47a1, Tmem114, Col27a1, Cdc14b, Slc13a3, Nlgn2, Shank3,
Zc3hav1, Lyzl4, Papolb, Grin2a, Shc4, Nat8l, Itga11, Hoatz, Dlx1, Ch25h, Efemp2, Them6, Lepr, Coch, Slit3, Inpp1, Hoxb6, Htra3, Slc16a8, Insm2, Eya4, Shh, Dmgdh, Cdkl1, Kcnk6,
Hecw2, Fam89a, Prss16, Cacng3, Ptpn5, Ankrd9, Trim47, Rgs10, Dok6, Egflam, Hs6st3, Tbx18, Dmrt3, Ndst2, Cav2, Ajm1, Igfbp6, Rasl10b, Ppfia2, Ptf1a, Irx4, Plcb1, Trem2, Nfatc1, Ccdc185,
Pcdhb17, Smarcd3, Gm5105, Irs1, Pcdhb20, Pcdh1, Paqr4, Rapgefl1, Slc34a2, Slc6a17, Slc25a31, Igfbp5, Sox8, Atxn1, Rab40b, Olfm1, Dtx1, Wdr54, Vash1, Mc3r, Tram1l1, Epha10, Rab3b, Cavin1, Tspan18,
Hoxa13, Camk1d, Fgf2, Col9a2, Sim1, Aebp1, Moxd1, Prdm16, Lhx9, Gng12, Islr, Mchr1, Aqp2, Glp1r, Scube3, Prox1, Grem1, Sphk1, Dok1, C2cd2, Lhfpl1, Sbspon, Myl7, Hand1, Chst7,
Ihh, Mcub, Prkg1, Pcdhgc3, Epha5, Trpv3, Mmp16, Sox11, Pdhx, Cyp4x1, Dusp2, Otud7a, Thbs1, Smad9, Il17rb, Tubb4a, Ccin, Rspo2, Elovl3, Nipal1, Sptbn2, Spsb1, Ovol2, Cxcl14, Arhgef28,
Rgs7, Bcorl1, Vav3, Pgm5, Cadm4, Adcy8, Zdhhc2, Plcl2, Wnt5a, Atp8b1, Sema5b, Nxph4, BC005764, Antxr2, Hoxb8, Zbtb46, Gpnmb, Slc30a3, Hoxd8, Tmem59l, Kif3c, Dnah11, Hsf5, Lrrc4, Adgrb2,
Inpp4a, Slc6a4, Prmt8, Il6ra, Rnd1, Proser2, Phactr3, Lipg, Socs1, Brinp2, Cyp26a1, Scnn1b, Ndn, Ina, Tafa2, Vwa2, Arl4c, Icam5, Wnt4, Cnksr2, Grid2ip, St8sia5, Cdh7, Rnf152, Sez6,
Abcc3, Hecw1, Tgfbr2, Ak5, Cemip, Ltb4r2, Rab8b, Kcnk12, Adcy7, Qrfprl, Gm7276, Cul9, Onecut3, Gabra2, Spock2, Ifnlr1, Mylk2, Des, Wls, Vstm2l, Bhlhe41, Esrp2, Col14a1, H2-T3, Pde1b,
Slco2a1, Igsf21, Usp2, Kcnj4, Kctd8, Zfp872, Tbx20, Msx1, Hrh1, Rbfox1, Smpd3, Marveld3, Mn1, Foxd1, Hoxd1, Cimip2b, Lrfn2, Il10ra, Pou6f1, Mst1r, Hs3st3b1, Kank4, Cd109, Lypd4, Colgalt2,
Bach2, Irf5, Adcy5, Nfasc, Cyp27b1, Fbll1, Slc6a20a, Gab2, Ca2, Pigz, Panx2, Gdf6, Sgcb, Tbx21, Celsr2, Zfp354b, Prss23, Pik3ap1, Spata20, Kcnk13, Septin5, Mixl1, Gpm6b, Bcl2, Cracr2b,
Plaat1, Mgat4b, Fads6, Zfp579, Insyn1, Gnal, Grb10, Whrn, Emilin2, Cntn4, Maf, Slc35f1, Cdc50b, Rhbdl3, Tacr1, Jhy, Rhobtb1, Cthrc1, Cpz, Gkap1, Npnt, Cib2, Nol4, Kcng1, Smc1b,
Lgr6, Plvap, Slc16a2, Foxe3, Calb1, Dclk1, Atp2b2, Cacna1s, Creg1, Sfrp1, Cavin3, Nrip3, Hoxd9, Tbx3, Ptpro, Kcnv2, Hoxd12, Tmem171, Acot3, Mmp15, Opcml, Igfbpl1, Celsr3, Shc3, Cyp27a1,
Sfi1, Dpys, Ttc9, C130074G19Rik, Ada, Cadps, Prrt1, Ankrd34a, Tigd5, Oaf, Dmbx1, Irx3, Cdh4, Scrt1, Cyp19a1, Sfmbt2, Etv2, Glis3, Zfp385b, Myl2, Alx1, Kcnh2, Hcrtr2, Camk4, Ccnd2,
Nkx1-2, Nog, Prok2, Mdfic, Tafa5, Bsn, Otx2, Rassf5, Pde8a, Th, Ppm1l, Fgl2, Fam131b, Kcnmb4, Pfn3, Hsd17b1, Tafa3, Pkia, Mcidas, Cdx2, Adarb1, Hspa12b, Pogk, Pcdhgc4, Pth1r,
Hoxa5, Itgb8, Prkch, Deup1, Mcam, Mmd2, Gda, Dtx4, Wnt2, Hoxc6, Sec14l2, Vrtn, DBC1, Pou4f3, Tesc, Gas1, Ocln, Slc9a3, Pkp1, Hand2, Wnt7a, Hrh3, Pth2r, 2510009E07Rik, Nkx3-2,
Ryr2, Ncs1, Tpbg, Nr2f1, Chrna3, Slc4a4, Esrp1, Trpc6, Tnfrsf21, Tpm2, Kl, Htr4, 1700025G04Rik, Pcdh20, Tox3, Calca, Slc16a9, Acat1, Ptger4, Hpcal4, Gfra2, Alox12b, Sox30, Dab2, Cnn1,
Abcc8, Marchf4, Sgk3, Mmp24, Cntnap1, Pde3a, Cryba2, Six2, Sorcs3, Tada1, Mecom, Rgs17, Ankrd63, Fads3, Vstm4, Jph1, Hs3st3a1, Hsdl1, Mmp25, Cpn1, Nrbp2, Ppara, Map6, Bik, Peg12,
Lrrn4, Cacna2d1, Zbtb16, E2f6, Tmem229b, Chst11, Cacna1e, Nkx2-2, Pygo1, Hoxc12, Lrfn5, Sdk2, En2, Ptgs2, Tfap2c, Islr2, Mdga1, Il13, Zfp467, Kcnf1, Aff2, Col2a1, Galnt12, Unc5a, Npr1,
Adrb2, Nod1, Kif26b, Efna5, Slitrk3, Siah2, Fgf8, Bmi1, Grid2, Ca7, Pcsk9, Tnfrsf11a, Sstr5, Satb1, Cd82, Yaf2, Kcnd3, Doc2b, Nt5e, Agap2, Plec, Tmcc3, Cx3cl1, Strip2, Adamts8,
Parp12, Cacna1h, App, Vstm2b, Unc5b, Zdhhc22, Nkd1, Slc47a2, Papln, Gpr88, Klhdc8a, Ccr10, Ccr9, Lats2, Frzb, B2m, Golim4, Nlrp6, Lypd3, Alx3, Skor1, Hhip, Syt6, Elovl4, Kcna1, Epha8,
Rnf225, Rgs6, Tnfrsf8, Dnm3, Galnt17, Clstn1, Slitrk4, Sycp1, Rnf144b, Satb2, Rorb, Selenon, Rax, Cpne8, Tec, Nr4a3, Gabbr2, Spats2l, Ca14, Gabrb1, Mmp28, Calb2, Kcnab1, Gpr135, Gldn, Upk3a,
Neto1, Gabra4, Hey2, Slc17a6, Lmx1b, Lep, Rrad, Npy1r, Ciita, Kcnd2, Kcns2, Krt83, Nefm, Hapln4, Tex12, Ptprg, Dok5, Cacna2d2, Cpxm2, Cbr3, Mmp17, Pde4a, Btn1a1, Fibcd1, Snx22,
Tbx4, Axin2, Inhbb, Rgs8, Itga8, Pcdhb13, Tifa, Rprm, Pdgfb, Tekt2, Scara3, Mboat1, Lrrtm3, Tbx5, Foxj1, Rab6b, Hoxa11, Ninl, Itpkb, Hoxa4, Frat2, Prkar1b, Prlhr, Gstm5, Mfsd6,
Gchfr, Kcnk9, Kcnt1, Gata4, Pfdn4, Npas1, Ppm1h, Vipr1, Col13a1, Neurl3, Msx3, Nbl1, Epb41l1, Ccdc27, Nkx6-1, St8sia1, Per2, Lrtm2, Chrm3, Cd70, Comp, Drd1, Ucp1, Ebf2, Grm1, Cbln2,
Abcb1a, Sema7a, Prkcq, Galnt18, Sgpp2, Slc32a1, Atoh8, Gdf11, Stat5a, Wnt16, Dpp4, Lrrtm1, Mcoln2, Rab15, Noto, Tbx1, Ncan, Stbd1, Rasl10a, Samd5, Tfap2e, Kcna7, Otx1, Ece1, Cpxm1,
Ahnak, Pcdha12, Hcrtr1, Col4a3, D930020B18Rik, Shroom1, Pou4f1, Phyhip, Zbtb7c, Irx1, Ca15, Creg2, Ngb, Pcdhb22, Cnnm1, Pde3b, Antxr1, Far2, Rnf112, Parm1, Epha6, Foxd4, B3gnt3, Rgl3, Slc30a10,
Lpl, Kcnc4, Tmem243, Pdia5, Anks6, Alk, Asic2, Bnc1, Pgf, Ptgfr, Scube2, Duox2, Prom2, Pmp22, Wnt8a, Epha7, Aldh1a2, Rgs2, Gpc5, Corin, Scn8a, Arhgap26, Trp73, H2-Ab1, Rhcg, Sstr1, Prkcb,
Grik2, Nrn1, Rasa3, Bdnf, Htra4, Timp2, Ntng2, Gpr26, Zhx1, Cdx1, Adamts3, Hhat, Hpcal1, Barhl1, Prnd, Slc38a3, Myzap, Ppp1r3b, Grm8, Syt15, Ncam1, St8sia6, Alcam, Stard10, Ntn3,
Lratd1, Edn2, Fndc4, Thbs4, Tbata, Atp6v1c2, Kcnq2, Tnfaip2, Hes6, Zfp575, Adam12, Ppp1r16b, Zfp804a, Disc1, Amer2, Crtc3, Dlgap2, Duoxa1, Gad1, Phlda2, Pitx2, Prokr1, Prkag2, Dbx2, Matn2,
Irs4, Atp2a3, Epas1, Hlf, Nkx2-4, Foxp2, Rtn4rl2, Fras1, Dram1, Gjb2, Prr5l, Celf4, Ppp2r2c, Il15ra, Slc15a3, Cmtm8, Adamts18, Hunk, Ntng1, Glra1, Stac, Pou2f2, Apoa5, Slc5a1, C2cd2l, Gprc5c,
Slit2, Scube1, Lrrk2, Polg, Calhm6, Grm4, Tshr, Glrb, Wt1, C1ql2, Il17ra, Pcdh8, Xirp1, Ppp1r14c, Gabra1, Cbx4, Itga2, Cited2, Susd4, Sowahb, Klhl40, Cebpa, Ttll8, Sox21, Arrb1,
Lbx1, Lrrc7, Col4a2, Zic1, Snx33, Mnx1, Tnfrsf19, Mrgprg, Ago4, Nrgn, Adcy3, Slc16a12, Nectin1, Pax2, Arnt2, Arsj, Slc18a2, Mzb1, Sync, Nptx2, AI314180, Bmp4, Cpne5, Cd72, Tlr9,
Plppr5, Ndrg1, Necab2, Itpka, Rbp4, Slc6a2, Loxl3, Ptgs1, Dcc, Gfra3, Gtf2a1l, Fos, Dbndd1, Ggta1, Vamp5, Thy1, Ankrd33b, Fabp5, Sox3, Rtn4rl1, Cdh13, Ppm1e, Dpp10, Pgcka1, B3gat2,
Htr1a, Cables1, Krt18, Plxnd1, Ush1g, Uncx, Efna2, Ptgir, Fbxl7, Rab32, Luzp2, Cldn1, Ankrd13b, Myo16, Hid1, Gpat3, Olig1, Rab27b, Trpv4, Nes, Fgf5, Jag1, Hoxb9, Pcnx2, Tmem178,
Gata6, Adamts7, Abca3, Fam131a, Ror2, Ror1, Hhipl1, Nfe2l3, Abhd8, Lhfpl2, Tdrkh, AI317395, Zyx, Rps6kl1, Lhx2, Foxb1, B3galnt1, Kctd1, Col9a3, Vash2, Oprd1, Pdlim4, Draxin, Edil3, Pear1, Tll2,
Ccdc87, Lhfpl3, Tmem54, Plekhh3, Tll1, Rasl11a, Prkce, Mapk12, Slc17a7, Fhl2, St8sia4, Slc6a3, Amigo1, Adamts16, Itpr2, Ptger2, Uba2, Endod1, Wnt9b, Id4, Slc6a11, Wnt10a, Spock3, Nipal4, Kcnj6,
Nphs2, Pax8, Rcsd1, Il4ra, Asphd1, Cxxc4, Lgr5, Slfn5, Pou3f2, Aif1l, Clip4, Vdr, Gp5, Akp3, Prdm6, Prima1, Ecel1, Hoxc11, Hoxd13, Dscam, Igf1, Tnfrsf13c, Zdhhc14, Adcy4, H2bc1,
Lmo2, Syt7, Pitpnm3, Skap1, Fbn1, Slc60a1, Lad1, Scn4b, Il20ra, Kcp, Zfpm1, Inka1, Rasgrf1, Epn3, Sgpp1, Neurog2, Prrx2, Mllt3, St3gal1, Kcnj8, Ubash3b, Klrg2, Rerg, Cbs, Pth2,
Pwwp2b, Auts2, Lfng, Tmem117, Vtn, Ca11, Alox8, Hoxb7, Slco5a1, Stk32c, Smad6, Prokr2, Apbb1ip, Ltb, Plxna2, Lrp2, Pcsk2, Ca4, Aatk, Lrrc4b, Gpr27, Emilin3, Trib2, Ugt1a1, Sptbn4,
Gprin1, Pacsin1, Hcn4, Dnajb3, Dpysl4, Cftr, BC030476, Tdrd1, Limch1, Kcnh3, Gria4, Gad2, Oxtr, Rac3, Foxa2, Ramp2, Ephb2, Wnt9a, Nkx2-3, Jcad, St6gal2, Nxph1, Bsx, Adamts5, Adamts1, Tap1,
Slc35c1, Krt7, Pcdha9, Stc2, Sox1, Cobll1, Syndig1l, Eif4e3, Shisa4, Pgr, Hnf1b, Gpr83, Alx4, Hsf4, Tfpi2, Kcnip1, Adm, Pcdha5, Hes7, Heyl, Fbn2, Bmp6, Slc7a1, Slc7a2, Nxnl2, Fjx1,
Lrp8, Neurog1, Cldn23, Cxcl12, Cacna1g, Afap1l2, Kcnj9, Fstl4, Fibin, Pthlh, Pcdhga11, Efr3b, Parp8, Acox2, Emp2, Ddx25, Gatm, Dennd11, Fbln5, Cd302, Runx1, Ppp1r1b, Clmp, Pde5a, Slc7a10,
Gja3, Slc8a3, Mafa, Kcnh1, Bmp3, P2ry2, Tshz1, Adamts19, Dock3, Adra1d, Cyp1b1, Cryaa, Dmrta2, Or1x2, Zfp319, Zhx2, Rprml, Dbx1, Coro6, Adap2, Cpeb1, Aqp5, Cartpt, Dlgap1, Ebf4,
Nkx2-6, Or2b11, Id3, Fgfrl1, Irak3, Hoxc5, Rgs16, Sh3rf3, Pcdh11x, Cdh22, Rusc2, Fam53b, Asap1, Prom1, Ramp1, Foxl2, Mapt, Enpp1, Nhlh2, Stk39, Abtb3, Ggt7, Ctdspl, Loxl1, Nfix,
Cspg4, Gucy1a1, Kcnk15, Fzd10, Kcnj10, Optc, Dkk2, Cdh11, Kirrel3, AI646023, Pygl, Tal1, Hoxc13, Eef2k, Gng4, Psd, Tnf, Rims1, B4galnt1, Pde10a, Ikzf3, Fa2h, Faah, Them7, Rab11fip4, Lrrc15,
Egr1, Sema5a, Hdgfl3, Tmem45b, Irf2, Sycp2, BC057022, Kcna5, Mdfi, Ets1, Ptprt, Gpr158, Wrap73, Cuedc1, Neurl1b, Pou4f2, Slc1a1, Dlk1, Srms, Slc35d3, Stac2, Exoc3l4, Hspa2, Msx2, Abhd15,
Frmd3, Sfrp5, Trim9, Sim2, Slc22a21, Mxd4, Gpr153, Hrh2, Ltbp3, Arhgap6, Npr3, Ngf, Wnt6, Gpc1, Nrcam, Gpat2, Mras, Gdf10, Arid5a, Crhr1, Boll, Pcdhac1, Gsx2, Foxb2, Pak5,
Itpripl2, Synm, Dsc3, Dpf3, Pde6b, Cwh43, Fut4, Bmp7, Dll1, Slc24a2, Tbc1d24, Adgrl3, St8sia3, Fstl3, Hes2, Ptprr, Abtb2, Cacnb4, Ca12, Fezf2, Inf2, Kiss1, Adamts2, Matn4, Lkaaear1,
Snph, Gpr45, Bfsp1, Plekho1, Mapk8ip2, Acss1, Ntn1, Atoh1, Smarca2, Hoxb1, Foxd3, Bmp8b, Slc9a5, Pcdha4, Esrrb, Col4a1, Tmprss2, Foxf1, C1ql4, Ccdc40, Zfp488, Galr1, Chst2, Rimbp3, Snn,
Cnfn, Ptger1, Acp7, Apba1, Gsap, Tmc7, Zfp503, Cyp24a1, Helt, Dlx5, Lrrc8e, Chd3, Dbndd2, Meltf, Phactr1, Daam2, Tmem151a, Tfap2b, Tbr1, Slc1a6, Sost, Htr5a, Tanc2, Csf1, Ddx4,
Sobp, Kazald1, Cd44, Sorcs2, Tymp, Trim36, Ggn, Ffar3, Rem1, Gnat1, Osr2, Dusp15, Cxcl16, Serpine2, Timp3, Pbx3, Ccdc38, Dazl, Cyth1, Loxl4, Col24a1, Cav1, Has3, Abcg4, Adcyap1,
Rnf150, Elapor1, BC013712, Cd248, Fgf3, Cacna1d, Pard3b, Fgf18, Hs3st2, Nkx2-9, Hoxa7, Rhpn1, Kbtbd12, Wnk4, Duoxa2, Fam184a, Kcnc1, Sun3, Astn1, Gjd3, Brsk2, Hoxb3, Gsc, Mettl24, Hspa4l,
Ptger3, Pcdhga7, En1, Ripk3, Nmbr, Zic2, Igf2r, Cpne6, Kcna6, Crym, Nutf2, Samd14, Rubcnl, Megf9, Pnck, Lbx2, Pcdhga12, Srd5a2, Lrrk1, Ppp2r2b, Cldn11, Sox17, Eef1a2, S1pr3, Crhbp,
Ttc22, Grhl2, Prss36, Zmat3, Eva1a, Ngef, Serinc2, Gsx1, Meis1, Edaradd, Chsy3, Slc18a3, Tmem26, Ppl, Adarb2, Hrk, Prickle1, Phospho1, Htr1d, Efnb2, Srsf12, Ephb6, Dusp4, Kcng3, Lmo1,
Adcy6, Slc16a11, Rgmb, Arid3c, Pllp, Mkx, Kif17, Gbx2, Six1, Arg2, Hoxd10, Actl6b, Lhx1, Foxq1, Elapor2, Gmnn, Gpr37, Foxi2, Vldlr, Arhgap33, Igfbp4, Onecut2, Chst3, Csgalnact1, Ank1,
Bcl11a, Acvrl1, Mxra8, Gfra4, Olig3, Zeb1, Avpr1a, Eif5a2, Dock8, Cds1, Slitrk1, Crabp2, Cnih3, Cdh20, Rem2, Pkdcc, Ptpru, Thpo, Stk32b, Pvalb, Bcr, Fndc5, Podxl2, Ereg, Mbp,
Acta1, C1qtnf4, Hmgn3, Bcan, Col1a2, Sowaha, S1pr5, Gpc6, Sema6d, Trim14, Cdkn1a, Farp1, Robo2, B3gnt9, Rbm24, Cdkn2c, Rfx4, Hoxa6, Egr4, Parvg, Nrp1, Nfatc2, Hic1, Nell2, Npy5r,
Trim65, Ppp4r4, Syt13, Afap1l1, Nhs, Fhdc1, Asic4, Slc35e4, Pxdn, Tlx2, Hr, Dhh, Panx1, Sstr4, Kcnj11, Snap91, Shisa6, Vax1, Stard13, Pou2f3, Frmpd1, Pcdhga5, Myocd, Barx1, Klf15,
Sned1, Espn, Nin, Arhgef17, Tmem102, Flt3, Stra6, Mical2, Il11, Syt10, N28178, Hs3st5, Igf1r, Dhrs3, Pnmt, Cilp2, Fmn1, Popdc1, Khdc3, Lrp1b, Alg11, Shf, Slc25a24, Camk2n1, Il12rb2,
Cadm3, Fhod3, Aqp3, Foxa1, Necab1, Smo, Smox, Grm7, Cacnb2, Fgfr3, Fbxo2, Cdcp1, Vcan, Trim50, Cys1, Gipc3, Vgf, Kdelr3, Pdzrn3, Atp1a3, Ptprz1, Srcin1, Ca10, Sertm1, Pcdha10, Thbd,
Rspo1, Cidea, Lsamp, Dlgap4, Pstpip2, Marchf3, Samd4, BC021891, Podxl, Efnb1, TMEM28, Myrip, Bhmt2, Plk5, Bhlhe22, Rgs20, Dmrt2, Sfrp4, Avp, Crim1, Chst15, Lrrc3b, Rbm43, AF529169, Larp6,
Tnnc2, Dlx2, Trhde, Galnt13, Cd14, Fgf14, Asic3, Kcng4, C2cd4c, Clic6, Meox2, Septin3, Evpl, Col25a1, Cnmd, Zmiz1, Hmx3, Ret, Kcne3, Pfkfb3, Adrb1, Slc7a8, Saxo4, Sh3bp5, Zeb2,
Hck, Chrna4, Zfp521, Gabra5, Ccn1, Arhgap10, Znrf4, Npas4, Prxl2a, Rasal1, Rbfox3, Unc5c, Col12a1, Sgip1, Myb, Col15a1, Mrtfa, Fam184b, Mesp1, Ptpn18, Slc27a2, Cck, Kcnk10, Zfta, Dlx4,
Irx2, Shisal2b, Slc9a2, Prickle2, Adam11, Gsto1, Mamld1, Kcna3, Flnc, Cacna1i, Tmem181a, Mogat1, Hoxd3, Adgra2, Serf1, Tub, Pakap, Hcn2, Fez1, Lzts1, Rps6ka4, Slc22a3, Trpm6, Arsb, Pacc1, Sptssb,
Kcnc2, Tac1, Ccbe1, Ppy, Skida1, Vsx2, Gfi1, Dpysl5, Celsr1, Tbc1d1, Adcyap1r1, Lin7a, Stum, Shd, Uts2r, Cadm2, Galntl6, Rragd, Kif5c, Gas6, Vstm2a, Pcdhgb2, Lama4, Mc4r, Cntln,
Ucn, Lox, Pcdhgb8, Nags, Colec12, Ntsr2, Rxfp3, Sox6, Plpp4, Plekhg3, Slc6a5, Qrfpr, Lpcat2, Pde8b, Tmem132d, Cldn5, Zic4, Ascl2, Sez6l2, Lemd1, Shtn1, Prr18, Tenm4, Spmip4, Zfp536,
Nrxn2, Crlf1, Npas2, Prkca, Myod1, Wif1, Tgfa, Kcnab2, Scnn1a, Ccdc9b, C1ql1, Pcdha11, Gpr150, Elfn2, Otp, Vat1l, Wnk2, Rnf207, Adra2c, Ache, Nmnat2, Psmb11, Phox2b, Plscr4, Pax9,
T, Prdm8, Fosl1, Clcf1, Arhgap29, Cplx2, Kcna2, Ripor2, Cacna2d3, Wnt3a, Dusp8, Rgs9bp, S1pr1, Nppc, Jph3, Hmx1, Dll4, Enox1, Extl1, Rgs7bp, Nebl, Dpp6, Camk2d, Pou3f1, Epha4,
Avpr1b, Slc7a14, Cmtm3, C1ql3, Sypl2, Galnt16, Nxph2, Adamts17, Gpr6, Etnk2, Gpr149, Klf4, Cttnbp2, Tuba8, Cdk14, Ascl1, Gpr176, Grid1, Syt12, Mfsd2b, Hey1, P2rx5, Atp10a, Wnt10b, Gfap,
Nav1, Syt16, Grik3, Cdh3, Amn, Fam181b, Evx1, Cdkn1c, Calcb, Rflna, Cyp4v3, Cfap184, Insrr, Il27ra, Susd3, Pla2g4e, BC061194, Glis1, Pyy, Slc16a14, Spink2, Slc22a17, Adam33, Map3k8, Rgl1,
Fzd8, Mtarc1, Otop3, Ddit4l, Slc6a1, Mmp9, Htr5b, Gulp1, Scn5a, Ikzf4, Htr3b, Ntrk2, Casp7, Shisa3, Grm3, Eomes, Tbx15, Sox9, Mlf1, Nptx1, Nkx2-5, Mtus2, Sncb, Eml6, Npy2r,
Hoxa9, Thsd7b, Mfsd1, Slc2a13, Ccno, Atp7b, Degs2, Snai1, Sncaip, Rap1gap2, Egr3, Hes5, Cd24a, Fermt1, Trpc4, Chd5, Fgfr4, Spock1, Rtn1, Galnt14, Zfp36l3, Vopp1, Rassf2, Aard, Galr2,
Tacstd2, Sack1g, Lmx1a, Gdpd5, Foxf2, Fgf16, Wscd2, Amph, Dclk3, Foxc1, Kcnq1, Nr2f2, Nol3, Map3k5, Npr2, Smpdl3a, Rab31, Adra1b, Grb14, Gnas, Msrb3, Vsx1, Nmu, Ky, Tppp,
Ptprn2, Man1a, Chst1, Clstn2, Psmb9, St3gal6, Rspo4, Rgs14, Irf4, Rab37, Dusp14, Chsy1, Tnxb, Calcr, Cdk5r1, Prdm13, Rasgrp1, Sgcd, Npas3, Bin1, Bcl6b, Adad1, Plxna4, Sntb1, Sack1f,
Zfp608, Gnai1, Ripk4, Rln3, Fbln2, Ephx3, Mfhas1, Nefl, Adra2a, Gpr101, Ltb4r1, Bhlhe23, Olfm2, Kcnab3, Sertad4, Sema6a, Vgll2, Nefh, Fgf9, Chrm1, Trnp1, Camkk1, Or11m3, Tspan12, Dio3,
Vav1, Crispld2, Cbln1, Osbpl5, Rbpjl, Prkar2a, Tlcd4, Pcdh10, Kitl, 1700001O22Rik, Hoxa1, Prr15, Pkib, Otop1, Best2, Kctd12, Gpr156, Pcdha2, Igfbp3, Tmem121, Peli2, Sybu, Loricrin, Gusb, Lef1,
Rhox8, Slc43a1, Sox4, Caln1, Trim44, Mast1, Acot5, Erbb2, Rtbdn, P2ry1, Mapkapk2, Ncald, Sntg1, Cpe, Plagl1, Hpgd, Six6, Tspan2, Pknox2, Tssk3, Ablim3, AI118078, Ebf1, Ttc7, Spata22,
Kcnn1, Pcdhga10, Gdnf, Henmt1, Tmeff2, Dlk2, Rtkn, Tdrd6, Neurod2, Nrp2, Uggt2, Fxyd7, Gpr84, Rusc1, Wnt7b, Egfr, Ctsh, Pax5, Ano5, Slc12a5, Pcdha3, Hpse, Nkx3-1, Gna14, Slco3a1,
Hspb3, Rgcc, Prkar2b, Wnt3, Cacnb3, Alox15, Ttc39c, Slc24a4, Khdrbs3, Fbxo32, Hba-x, Kcnq3, Tmtc1, Rtl5, Pdyn, Emid1, Gfra1, Rhpn2, Tnfaip8l3, Nacc2, Sh3pxd2b, Ccer1, Hmx2, Kncn, Dapk2,
Cabp7, Astn2, Snca, Vax2, Chst8, Mpp3, Tmem215, Tle2, Hlx, Hpca, Ly6h, Cyp8b1, Pou3f3, Bcl11b, Wnt11, Tmem121b, Gch1, Adcy9, Bdkrb2, Nell1, Gpr50, Flii, N4bp2l1, Dgki, Mtnr1b,
Zdhhc23, Tm6sf1, Tmem255a, Sult2b1, Foxc2, Plcd1, Atf3, Arhgap31, Vwc2, Neurog3, Ank, Sp5, Sftpc, Scin, Gadd45g, Gab1, Lrig1, Drgx, Card10, Scn1b, Pag1, Pappa, Traf5, Gucy1b1, Khdrbs2, Dusp26, Ptx3,
Sprn, Sox18, Ednrb, Pcdh7, Mpped1, Slc35f3, Kcnma1, P3h2, Sh2b2, Bbln, Ido1, Grp, Srf, Mab21l2, Arsi, L3mbtl4, Spop, Flrt2, St8sia2, Pcdh18, Olfml2b, Mrc2, Ntsr1, Glt28d2, Or2i1,
Cygb, Foxd2, Mafb, Hs6st2, Casz1, Loxl2, Tfap2a, Il1rl2, Kcnq5, Htr7, Psmb8, Nr5a1, Kif12, Clec14a, Col8a2, Plau, Ifitm10, Tmem200a, Rgs11, Sidt1, Speg, Pcdhgb7, Ntn4, Sp8, Cfap57,
Isl1, Mesp2, Hoxa2, Tgfb2, Obi1, Kcnk2, BC068157, Kcns1, Chrd, Rasgef1b, Slc5a5, Ntrk3, Cbx8, Mapk11, Hoxd11, Nptxr, Mypop, Fst, Twist2, Rufy4, Ripply3, Il1rap, Lin7b, Penk, Bhlha9,
Lhx3, Plekhg6, Slc25a29, St6galnac5, Tcam1, Ednra, Aqp6, Alox5, Cnnm4, Pcdhgb5, Fosl2, Tbx2, Uhrf2, Cdh8, Cacng4, Fmnl1, Phldb2, Csdc2, Zfhx4, Cbln4, Atp2b3, Kcnk3, Tacr3, Pax7, Zfp768,
Scnn1g, Foxg1, Grik1, Sorbs3, Boc, Htra1, Smoc2, Cdc42ep3, Ghr, Prkd1, Insl3, Gata2, Olig2, Tubb6, Pde2a, Efhd1, P4ha2, Cerk, Rassf10, Heg1, Chrdl2, Rhoj, Gata5, Lyl1, Dmrta1,
Coro1a, Mroh5, Rap1gap, Tril, Cebpe, Tcap, Fzd2, Plppr1, Hoxb5, Me3, Hivep2, Bmper, Emx2, Emx1, Dbn1, Kcnq4, Hoxa10, Spsb4, Adcy1, Pax3, Lamb1, Bok, B3galt5, Dipk1c, Ctnnd2,
Bmp8a, Egr2, Ralyl, Atp12a, Slc36a4, Cspg5, Dnaja4, BC089491, Ptprb, Ffar4, Dmrt1
